Organism: Mus musculus
Source: Gene Ontology annotations
Aspect: biological process
Evidence codes: IEA electronic annotation; IMP mutant phenotype; ISO sequence orthology

Genes annotated directly (4):
- Eef1a1 (eukaryotic translation elongation factor 1 alpha 1): involved in, IEA
- Hspa8 (heat shock protein family A (Hsp70) member 8): involved in, IMP PMID:26581985
- Stom (stomatin): involved in, IMP (has input UniProtKB:Q9WMX2) PMID:25262680
- Vapb (vesicle-associated membrane protein, associated protein B and C): involved in, ISO

Genes annotated directly: involved in, IEA; ISO (7):
- Zfyve1 (zinc finger, FYVE domain containing 1)
- Tbc1d20 (TBC1 domain family, member 20)
- Ppib (peptidylprolyl isomerase B)
- Nucks1 (nuclear casein kinase and cyclin-dependent kinase substrate 1)
- Ythdc2 (YTH domain containing 2)
- Vapa (vesicle-associated membrane protein, associated protein A)
- Pik3c3 (phosphatidylinositol 3-kinase catalytic subunit type 3)

GO term: host-mediated activation of viral genome replication
A process in which a host organism initiates, promotes, or enhances the normal execution of viral genome replication.
Identifier: GO:0044829
Synonyms: positive regulation by host of viral genome replication
Parent terms: is a host-mediated activation of viral process; is a host-mediated perturbation of viral genome replication
